Organism: Homo sapiens
Source: Rat Genome Database disease ontology annotations
Evidence codes: EXP inferred from experiment

Genes annotated directly (2):
- CD274 (CD274 molecule): EXP from CTD PMID:28736328
- CEBPA (CCAAT enhancer binding protein alpha): EXP from CTD PMID:21346772

Disease: Radiation-Induced Neoplasms
Tumors, cancer or other neoplasms produced by exposure to ionizing or non-ionizing radiation.
Identifier: DOID:9000277
Synonyms: Radiation Induced Cancer; Radiation-Induced Cancers; Radiation-Induced Neoplasm
Parent terms: is a disease of cellular proliferation; is a Radiation Injuries
